Organism: Homo sapiens
Source: ChEA3 tissue library, skin
Content: genes co-expressed with the factor in samples of this tissue

Co-expressed genes (300):
RP13-483F6.2, RP11-182J1.11, MTCYBP2, TRBV26OR9-2, ST13P4, PPP1R12BP2, TMEM89, RP11-177A2.5, VN1R82P, ZNF239, PIGFP2, RP11-46I8.1, CYCSP10, ZNF528, BGLAP, CDIN1, EEF1B2P3, SLC9A6, RP11-757C15.4, WDR4, RP13-150K15.1, RP11-270F18.2, RP11-529G21.3, NIT1, RP11-241J12.1,
ZSCAN26, RP11-224O19.5, RP11-609L3.1, CTD-2576D5.2, AC008834.2, SPIRE2, DDX50P1, RP11-94P14.1, RP11-407P18.1, RPS20P22, PRSS12, COX7CP1, DSN1, BOLA3P3, SETP7, LRRC37BP1, OSTF1P1, BMPR1A, ARL13A, RP11-102M11.1, DNM1P34, CERT1, CTBP2P1, RPL21P44, MUSK,
C9orf153, NPIPA5, RP11-377D9.1, MTARC2, SDHAP1, RGS17P1, RP11-56H16.1, UBE2CP1, AC093642.5, ISCA2, TAPT1, SPATA33, RPL21P32, RAB9B, MCU, GTF2H5, CEP57L1P1, MMS22L, ABCB9, SFXN5, TXNP6, ST13P5, ZNF326, AC010886.2, AC092651.1,
NAP1L4P1, CLNS1A, NRSN2, RP11-462B18.1, RPS12P31, GALNS, SPMIP11, MT1XP1, SIGLEC16, DENND2A, DCBLD1, SYCP1, LRRC37A9P, NOS2P3, ZNF83, AC009967.3, HAUS1P2, RP11-384K6.6, ASH2L, HAUS2, CTD-2510F5.6, CTB-134H23.3, ANXA13, AOX2P, SLC18A2,
PHB1P19, DYDC1, CH17-39B16.1, AC244489.1, MDS2, MAN1A2, TRAPPC13, NDUFB4P11, RP11-460E7.8, RPSAP6, ARHGAP6, TREML3P, NPIPA8, DAND5, CCDC74BP1, CHRNA6, ZBP1, FBXL5, SIGLEC10, MKX, SHOX2, C6orf163, RP4-635E18.9, MAGEB10, EID3,
ZNF136, RAD17P2, SNX6, PRRT3, STMND1, IFT20, C20orf144, UBL4A, RP11-804M7.1, TZMP1, WDR97, RP11-820K3.3, ATG4C, SLC13A5, MOGAT3, RP11-111M22.2, LYRM2, PPP5D1P, PDE4C, LPCAT4, DOCK8-AS1, HCAR1, PHB1P1, AF224669.3, RHBG,
CLRN1, MTCO1P25, VPS26C, UGT2B15, AC073900.4, FBXW10, WFDC8, TMEM35B, BCL2L14, TRAPPC2B, RP11-74M13.4, CIMIP5, CEACAM22P, ANKRD36B, POLR2J4, LGSN, KCNMB3, TMEM213, HAMP, IYD, KRT18P59, USHBP1, ETFDH, XKR5, APOF,
ASB18, CTD-2542C24.2, PTCHD1, LPO, MEFV, RP11-624J6.2, RP5-859M6.1, ANKLE1, NDUFS1, HDDC3, IGSF6, FAM153CP, TMEM80, LDHBP1, ZNF738, RP11-124D2.7, PDCD6IPP2, STXBP3, RP11-153I24.5, ST18, AC016712.1, IL10, C2orf81, MSANTD1, SIGLEC15,
IFT122, MTERF1, MRPS17P1, CTCFL, SDS, RP11-115A14.1, RP11-307A17.2, RP11-365F18.3, ZBTB8B, PCDH11Y, RP11-347C18.1, CTD-2521M24.4, COX4I1P2, SCIMP, SEPSECS, ATP8B3, CDYL2, ME2, MOBP, TMEM130, CTC-539A10.7, ADAMTS4, NWD1, CHIAP2, GFI1B,
LINC03042, IZUMO2, ZNF605, CTD-2568A17.1, MINAR2, RABGAP1L, RP11-128B16.5, SLC36A1, SERPINA10, RP11-266I3.1, CDH18, KLHDC1, YWHAQP5, ZNF713, AC107081.1, FAM221B, EXD1, AC073610.5, WDR17, BHMT, ST8SIA5, FRRS1L, RPS6P20, FRG1DP, PLA2G2C,
SULT1C2, USP47, ADGRD2, HMGB1P39, ZNF773, MORN3, FAM186A, RP11-229P13.2, PDZD7, SVOP, TMEM266, METTL2A, DRAXIN, RP1-182O16.1, CLLU1, COX6B2, CLNK, CTC-281F24.3, EVI5, RPAIN, XXBAC-B476C20.10, APOOP5, DHX36, SPMIP5, PEX2,
SLC16A5, RSKR, CYP8B1, RP11-339B9.1, C9orf40, SLC36A2, TFR2, DACT3, TCF23, CTD-2554C21.2, ELMO2, PRR27, PLEKHD1, MYH7B, ZNF843, MRRF, NANOGNB, POU5F1B, SPCS2P4, NIBAN3, LRRC37A5P, NLRP12, RP11-331G2.6, CSTL1, SLC52A1

Transcription factor: ZNF667 (zinc finger protein 667)
